Organism: Xenopus tropicalis
Source: Gene Ontology annotations
Aspect: molecular function
Evidence codes: IBA biological aspect of ancestor; IEA electronic annotation; ISS sequence or structural similarity

Genes annotated directly (5):
- LOC116407971: enables, IEA
- uckl1: enables, IEA; IBA
- uck2: enables, IEA; ISS; IBA
- LOC548589: enables, IBA
- uck1: enables, IEA; IBA

GO term: uridine kinase activity
Catalysis of the reaction: ATP + uridine = ADP + UMP.
Identifier: GO:0004849
Synonyms: uridine phosphokinase activity
Parent terms: is a nucleoside kinase activity
